distal tip cell development variant
Caenorhabditis elegans, WormBase phenotype annotations

Any variation in the progression of the leader cell that guides and shapes the outgrowth of the gonad while crawling along the body wall to force the germline to extend into a long tubular shape over time from its formation to its mature structure compared to control.

Identifier: WBPhenotype:0001656
Parent terms: is a somatic gonad development variant
Child terms with annotated genes: extra distal tip cells (9); missing distal tip cells (15)

Genes whose perturbation gives this phenotype (9):
- lit-1 (Serine/threonine kinase NLK): (RNAi) WBPaper00028371
- nhr-25 (Nuclear hormone receptor family member nhr-25): (RNAi) WBPaper00028371
- hlh-2 (Helix-loop-helix protein hlh-2): (allele) WBPaper00033102
- cyd-1 (G1/S-specific cyclin-D): (allele) WBPaper00026839
- cki-1 (Cyclin-dependent kinase inhibitor 1): (RNAi) WBPaper00003201
- pop-1 (Protein pop-1): (allele) WBPaper00033102; (RNAi) WBPaper00028371
- wrm-1 (Armadillo repeat-containing protein wrm-1): (RNAi) WBPaper00028371
- ceh-22 (Homeobox domain-containing protein;Homeobox protein ceh-22): (allele) WBPaper00033102
- sys-1 (Beta-catenin homolog sys-1): (RNAi) WBPaper00026603; (RNAi) WBPaper00033102; (RNAi) WBPaper00028371

Further genes annotated to more specific terms (15):
anr-45, bet-1, C37A2.t1, cdk-2, cye-1, dsh-2, gon-14, gon-15, gon-16, gon-4, lin-17, mig-5, mys-1, mys-2, W10C8.17
